cardiolipin biosynthetic process
Homo sapiens, Gene Ontology annotations

The chemical reactions and pathways resulting in the formation of cardiolipin, 1,3-bis(3-phosphatidyl)glycerol.

Identifier: GO:0032049
Parent terms: is a phosphatidylglycerol biosynthetic process; is a cardiolipin metabolic process
Aspect: biological process
Evidence codes: IBA biological aspect of ancestor; IDA direct assay; IEA electronic annotation; IMP mutant phenotype; ISS sequence or structural similarity; TAS traceable author statement

Genes annotated directly (4):
- TAMM41 (TAM41 mitochondrial translocator assembly and maintenance homolog): involved in, TAS PMID:38322995; IEA; ISS; IBA
- PGS1 (phosphatidylglycerophosphate synthase 1): involved in, TAS PMID:38322995; IEA; ISS; IBA
- CRLS1 (cardiolipin synthase 1): involved in, IDA PMID:16678169; IDA PMID:16716149; TAS PMID:38322995; TAS; 2 more
- PTPMT1 (protein tyrosine phosphatase mitochondrial 1): involved in, TAS PMID:38322995; IMP PMID:39279645; ISS; IEA
